hexose transmembrane transporter activity (GO:0015149)
Saccharomyces cerevisiae, YeastEnrichr library GO Molecular Function 2018

Set type: genes annotated to a Gene Ontology molecular function

Genes (29):
- STL1 (glucose-inactivated glycerol proton symporter STL1)
- MAL31 (maltose permease)
- HXT15 (hexose transporter HXT15)
- RGT2 (glucose sensor)
- HXT2 (hexose transporter HXT2)
- HXT13 (hexose transporter HXT13)
- ITR2 (myo-inositol transporter ITR2)
- SNF3 (glucose sensor)
- HXT17 (hexose transporter HXT17)
- YDL199C (uncharacterized protein)
- HXT5 (hexose transporter HXT5)
- HXT6 (hexose transporter HXT6)
- ITR1 (myo-inositol transporter ITR1)
- MPH2 (alpha-glucoside permease)
- HXT9 (hexose transporter HXT9)
- HXT1 (hexose transporter HXT1)
- HXT3 (hexose transporter HXT3)
- HXT11 (hexose transporter HXT11)
- HXT7 (hexose transporter HXT7)
- MPH3 (alpha-glucoside permease)
- HXT10 (hexose transporter HXT10)
- MAL11 (alpha-glucoside permease)
- HXT4 (hexose transporter HXT4)
- YFL040W (uncharacterized protein)
- HXT14 (Hxt14p)
- GAL2 (galactose permease GAL2)
- HXT8 (hexose transporter HXT8)
- HXT16 (hexose transporter HXT16)
- CIN10 (Cin10p)
